Organism: Homo sapiens
Source: miEAA, miRTarBase mature

microRNAs (80):
hsa-miR-152-3p, hsa-miR-6893-5p, hsa-miR-4488, hsa-miR-1468-3p, hsa-miR-1827, hsa-miR-128-1-5p, hsa-miR-548f-5p, hsa-miR-4259, hsa-miR-548g-5p, hsa-miR-7977, hsa-miR-1207-5p, hsa-miR-6722-3p, hsa-miR-148b-3p, hsa-miR-766-5p, hsa-miR-765, hsa-miR-512-3p, hsa-miR-7847-3p, hsa-miR-342-3p, hsa-miR-7114-5p, hsa-miR-1228-3p, hsa-miR-548a-3p, hsa-miR-1909-3p, hsa-miR-4284, hsa-miR-548az-3p, hsa-miR-7160-5p,
hsa-miR-4697-5p, hsa-miR-3150b-3p, hsa-miR-1290, hsa-miR-3202, hsa-miR-940, hsa-miR-548at-5p, hsa-miR-1243, hsa-miR-548t-5p, hsa-miR-4764-5p, hsa-miR-548e-3p, hsa-miR-564, hsa-miR-1287-5p, hsa-miR-1265, hsa-miR-128-2-5p, hsa-let-7b-5p, hsa-miR-6805-5p, hsa-miR-548n, hsa-miR-548f-3p, hsa-miR-4705, hsa-miR-6839-5p, hsa-miR-4715-5p, hsa-miR-548x-5p, hsa-miR-182-5p, hsa-miR-570-3p, hsa-miR-4692,
hsa-miR-3167, hsa-miR-548ar-3p, hsa-miR-4743-5p, hsa-miR-423-5p, hsa-miR-548az-5p, hsa-miR-7154-3p, hsa-miR-4514, hsa-miR-548aj-5p, hsa-miR-505-3p, hsa-miR-378j, hsa-miR-4763-3p, hsa-miR-6511a-5p, hsa-miR-19b-3p, hsa-miR-148a-3p, hsa-miR-876-5p, hsa-miR-4784, hsa-miR-6808-5p, hsa-miR-6894-5p, hsa-miR-6798-5p, hsa-miR-24-3p, hsa-miR-4533, hsa-miR-3135b, hsa-miR-6781-5p, hsa-miR-1910-3p, hsa-miR-335-5p,
hsa-miR-34a-5p, hsa-miR-1237-5p, hsa-miR-4503, hsa-miR-19a-3p, hsa-miR-548aw

microRNA set: NDRG1
